# negative regulation of interleukin-1 production

Organism: Homo sapiens
Source: Harmonizome dataset GO Biological Process Annotations
Set type: biological process
Association: gene-biological process associations from curated gene annotations
Measurement: association by literature curation

Any process that stops, prevents, or reduces the frequency, rate, or extent of interleukin-1 production. (Gene Ontology, GO_0032692)

Genes (11):
- ACP5 (acid phosphatase 5, tartrate resistant)
- APOA1 (apolipoprotein A1)
- ARRB2 (arrestin beta 2)
- GAS6 (growth arrest specific 6)
- GHRL (ghrelin and obestatin prepropeptide)
- GHSR (growth hormone secretagogue receptor)
- GSTP1 (glutathione S-transferase pi 1)
- MEFV (MEFV innate immunity regulator, pyrin)
- NLRP12 (NLR family pyrin domain containing 12)
- NLRP3 (NLR family pyrin domain containing 3)
- TNFAIP3 (TNF alpha induced protein 3)

Link: http://amigo.geneontology.org/amigo/term/GO:0032692
